Impaired Macrophage Chemotaxis MP:0003799
Mus musculus, Enrichr library MGI Mammalian Phenotype Level 4 2024

Set type: genes associated with a phenotype
Resource: http://www.informatics.jax.org/

Genes (39):
Il4ra, B4galt1, Dock11, Spp1, Plec, Trpv2, Lgals3, Foxo6, Rock1, Mcoln2, Flt1, Ptk2b, Itga4, Mmp7, S100a4, Angptl2, Ptges, Plau, Cmklr1, Myo9b, Ccr5, Cx3cr1, Pik3cg, Ptn, Plgrkt,
Cxcr3, Cdkn1a, Ninj1, Csf1, Il33, Ccr2, Rel, Litaf, Dock10, Csf2, Itgb3, Gpr132, CCL13, Selp
